Gene set: intracellular cholesterol transport
Species: Homo sapiens
Database: Harmonizome dataset GO Biological Process Annotations 2023
Description: The directed movement of cholesterol, cholest-5-en-3-beta-ol, within cells. (Gene Ontology, GO_0032367)
Link: http://amigo.geneontology.org/amigo/term/GO_0032367
Set type: biological process
Association: gene-biological process associations from curated gene annotations
Measurement: association by literature curation

Genes (17):
SERAC1 TSPO2 LDLR PIP4K2A OSBP NPC1 NPC2 ABCG1 LDLRAP1 SYT7 RELCH ABCA1 GUCY2C VPS4A LRP6 STARD4 OSBPL2
